# hyperinsulinism

Organism: Drosophila melanogaster
Source: Alliance of Genome Resources disease annotations
Evidence codes: IEA electronic annotation

A syndrome with excessively high INSULIN levels in the BLOOD. It may cause HYPOGLYCEMIA. Etiology of hyperinsulinism varies, including hypersecretion of a beta cell tumor (INSULINOMA); autoantibodies against insulin (INSULIN ANTIBODIES); defective insulin receptor (INSULIN RESISTANCE); or overuse of exogenous insulin or HYPOGLYCEMIC AGENTS.

Associated genes (168):
- 5-HT2B: implicated via orthology, IEA based on HTR2A (Hsa)
- ACC (Acetyl-CoA carboxylase): implicated via orthology, IEA based on Acaca (Rno), Acacb (Rno)
- Ace: marker via orthology, IEA based on BCHE (Hsa)
- AdipoR: marker via orthology, IEA based on Adipor1 (Rno), Adipor2 (Rno) | implicated via orthology, IEA based on ADIPOR1 (Hsa)
- AdoR (Adenosine receptor): implicated via orthology, IEA based on ADORA1 (Hsa), Adora1 (Rno)
- Akt: implicated via orthology, IEA based on AKT2 (Hsa)
- Aldh: marker via orthology, IEA based on Aldh2 (Rno)
- amd: marker via orthology, IEA based on DDC (Hsa)
- AMPKalpha: implicated via orthology, IEA based on PRKAA2 (Hsa); IEA based on Prkaa1 (Rno)
- aPKC: implicated via orthology, IEA based on PRKCZ (Hsa)
- arg: marker via orthology, IEA based on Arg1 (Rno)
- Atpalpha: implicated via orthology, IEA based on ATP1A2 (Hsa)
- bb8 (big bubble 8): implicated via orthology, IEA based on GLUD1 (Hsa)
- Cat: implicated via orthology, IEA based on CAT (Hsa)
- CatB: implicated via orthology, IEA based on CAT (Hsa)
- CG10116: marker via orthology, IEA based on LIPC (Hsa)
- CG10163: marker via orthology, IEA based on LIPC (Hsa)
- CG13282: marker via orthology, IEA based on LIPC (Hsa)
- CG15531 (uncharacterized protein): marker via orthology, IEA based on Scd (Rno)
- CG17633: marker via orthology, IEA based on CPB2 (Hsa)
- CG18258: marker via orthology, IEA based on LIPC (Hsa)
- CG18417: marker via orthology, IEA based on CPB2 (Hsa)
- CG18641: marker via orthology, IEA based on LIPC (Hsa)
- CG1941: marker via orthology, IEA based on Dgat2 (Rno)
- CG1946: marker via orthology, IEA based on Dgat2 (Rno)
- CG2915: marker via orthology, IEA based on CPB2 (Hsa)
- CG3108: marker via orthology, IEA based on CPB2 (Hsa)
- CG31954: implicated via orthology, IEA based on KLK1 (Hsa)
- CG32379: marker via orthology, IEA based on CPB2 (Hsa)
- CG34355: marker via orthology, IEA based on THBD (Hsa)
- CG34448: implicated via orthology, IEA based on Lipc (Rno) | marker via orthology, IEA based on LIPC (Hsa)
- CG3961: marker via orthology, IEA based on ACSL1 (Hsa)
- CG4017: marker via orthology, IEA based on CPB2 (Hsa)
- CG42264: marker via orthology, IEA based on CPB2 (Hsa)
- CG43366: marker via orthology, IEA based on SERPINF1 (Hsa)
- CG4408: marker via orthology, IEA based on CPB2 (Hsa)
- CG4820: implicated via orthology, IEA based on Zbtb16 (Rno)
- CG5162: marker via orthology, IEA based on LIPC (Hsa)
- CG5665: marker via orthology, IEA based on LIPC (Hsa)
- CG6431: marker via orthology, IEA based on LIPC (Hsa)
- CG7140: marker via orthology, IEA based on G6pd (Rno)
- CG7882: marker via orthology, IEA based on SLC2A4 (Hsa)
- CG8299: implicated via orthology, IEA based on KLK1 (Hsa)
- CG8539: marker via orthology, IEA based on CPB2 (Hsa)
- CG8560: marker via orthology, IEA based on CPB2 (Hsa)
- CG8562: marker via orthology, IEA based on CPB2 (Hsa)
- CG8563 (uncharacterized protein): marker via orthology, IEA based on CPB2 (Hsa)
- CG8630: marker via orthology, IEA based on Scd (Rno)
- CG9743: marker via orthology, IEA based on Scd (Rno)
- CG9747: marker via orthology, IEA based on Scd (Rno)
- chico (chico): implicated via orthology, IEA based on IRS1 (Hsa), IRS2 (Hsa)
- cnc: marker via orthology, IEA based on NFE2L2 (Hsa)
- Coq2: marker via orthology, IEA based on Coq2 (Rno)
- croc: implicated via orthology, IEA based on FOXC2 (Hsa)
- Cyp18a1: implicated via orthology, IEA based on CYP2R1 (Hsa)
- Dcp-1: marker via orthology, IEA based on Casp3 (Rno)
- Ddc: marker via orthology, IEA based on DDC (Hsa)
- Decay: marker via orthology, IEA based on Casp3 (Rno)
- Desat1: marker via orthology, IEA based on Scd (Rno)
- Desat2: marker via orthology, IEA based on Scd (Rno)
- Dgat2: marker via orthology, IEA based on Dgat2 (Rno)
- Dif: marker via orthology, IEA based on Rela (Rno)
- dl: marker via orthology, IEA based on Rela (Rno)
- Dop1R1: marker via orthology, IEA based on Drd1 (Rno)
- Drice: marker via orthology, IEA based on Casp3 (Rno)
- fabp: marker via orthology, IEA based on Fabp4 (Rno)
- Fad2: marker via orthology, IEA based on Scd (Rno)
- FASN1: marker via orthology, IEA based on Fasn (Rno)
- FASN2: marker via orthology, IEA based on Fasn (Rno)
- FASN3: marker via orthology, IEA based on Fasn (Rno)
- Fatp1: marker via orthology, IEA based on SLC27A4 (Hsa)
- Fatp2: marker via orthology, IEA based on Slc27a1 (Rno)
- Fatp3: implicated via orthology, IEA based on Slc27a1 (Rno) | marker via orthology, IEA based on SLC27A4 (Hsa), Slc27a1 (Rno)
- fh: implicated via orthology, IEA based on FXN (Hsa)
- Fis1: marker via orthology, IEA based on Fis1 (Rno)
- foxo: marker via orthology, IEA based on Foxo1 (Rno)
- fzo: marker via orthology, IEA based on Mfn2 (Rno)
- Gbeta13F: implicated via orthology, IEA based on GNB3 (Hsa)
- Gbs-76A: implicated via orthology, IEA based on PPP1R3A (Hsa)
- Gdh (Glutamate dehydrogenase): implicated via orthology, IEA based on GLUD1 (Hsa)
- Gfat1: marker via orthology, IEA based on Gfpt1 (Rno) | implicated via orthology, IEA based on GFPT1 (Hsa)
- Gfat2: marker via orthology, IEA based on Gfpt1 (Rno) | implicated via orthology, IEA based on GFPT1 (Hsa)
- Glut1: marker via orthology, IEA based on SLC2A3 (Hsa)
- Glys: implicated via orthology, IEA based on GYS1 (Hsa)
- Hex-A: implicated via orthology, IEA based on GCK (Hsa) | marker via orthology, IEA based on Gck (Rno)
- Hex-C: marker via orthology, IEA based on Gck (Rno) | implicated via orthology, IEA based on GCK (Hsa)
- Hex-t1: marker via orthology, IEA based on Gck (Rno) | implicated via orthology, IEA based on GCK (Hsa)
- Hex-t2: marker via orthology, IEA based on Gck (Rno) | implicated via orthology, IEA based on GCK (Hsa)
- Hnf4: implicated via orthology, IEA based on HNF4A (Hsa)
- Ho: marker via orthology, IEA based on HMOX1 (Hsa)
- Hsp60A: marker via orthology, IEA based on Hspd1 (Rno)
- Hsp60B: marker via orthology, IEA based on Hspd1 (Rno)
- Hsp60C: marker via orthology, IEA based on Hspd1 (Rno)
- Hsp60D: marker via orthology, IEA based on Hspd1 (Rno)
- IKKbeta: marker via orthology, IEA based on Ikbkb (Rno)
- inaC (inactivation no afterpotential C): implicated via orthology, IEA based on Prkcb (Rno)
- InR: marker via orthology, IEA based on Insr (Rno)
- Irk1: implicated via orthology, IEA based on KCNJ11 (Hsa)
- Irp-1A: marker via orthology, IEA based on Ireb2 (Rno)
- Irp-1B: marker via orthology, IEA based on Ireb2 (Rno)
- knk: marker via orthology, IEA based on THBD (Hsa)
- Lar (Leukocyte-antigen-related-like): implicated via orthology, IEA based on PTPRF (Hsa)
- Lkb1: marker via orthology, IEA based on Stk11 (Rno)
- Lpin: marker via orthology, IEA based on LPIN1 (Hsa)
- Marf: marker via orthology, IEA based on Mfn2 (Rno)
- mino: marker via orthology, IEA based on Gpam (Rno)
- Mondo: marker via orthology, IEA based on Mlxipl (Rno)
- Mtp: implicated via orthology, IEA based on MTTP (Hsa)
- nec (necrotic): implicated via orthology, IEA based on AGT (Hsa), Serpinf1 (Rno) | marker via orthology, IEA based on SERPINA1 (Hsa)
- Nos (Nitric oxide synthase): marker via orthology, IEA based on Nos2 (Rno), Nos3 (Rno)
- Octbeta1R: implicated via orthology, IEA based on ADRB3 (Hsa)
- Octbeta2R: implicated via orthology, IEA based on ADRB2 (Hsa), ADRB3 (Hsa), Adrb2 (Rno)
- Octbeta3R: implicated via orthology, IEA based on ADRB2 (Hsa), ADRB3 (Hsa), Adrb2 (Rno)
- pan: implicated via orthology, IEA based on TCF7L2 (Hsa)
- Pfrx: marker via orthology, IEA based on Pfkfb1 (Rno)
- Pi3K21B: implicated via orthology, IEA based on PIK3R1 (Hsa), Pik3r1 (Rno)
- Pkc53E: implicated via orthology, IEA based on Prkcb (Rno)
- Pkcdelta: marker via orthology, IEA based on Prkcd (Rno), Prkcq (Rno)
- PKD: implicated via orthology, IEA based on PRKD1 (Hsa)
- plx (pollux): implicated via orthology, IEA based on TBC1D4 (Hsa)
- Prx3: marker via orthology, IEA based on Prdx3 (Rno)
- Pten (Phosphatase and tensin homolog): implicated via orthology, IEA based on Pten (Rno) | marker via orthology, IEA based on PTEN (Hsa), Pten (Rno)
- Ptp61F: marker via orthology, IEA based on Ptpn1 (Rno) | implicated via orthology, IEA based on PTPN1 (Hsa)
- PyK: marker via orthology, IEA based on Pklr (Rno)
- Rbf2: marker via orthology, IEA based on RB1 (Hsa)
- Rgk3: implicated via orthology, IEA based on RRAD (Hsa)
- rho-7: implicated via orthology, IEA based on PARL (Hsa) | marker via orthology, IEA based on Parl (Rno)
- rl: implicated via orthology, IEA based on Mapk3 (Rno)
- S6k: marker via orthology, IEA based on Rps6kb1 (Rno)
- Sbf: implicated via orthology, IEA based on Sbf1 (Rno)
- Seipin: implicated via orthology, IEA based on Bscl2 (Rno)
- Shc: marker via orthology, IEA based on SHC1 (Hsa)
- Sirt1: implicated via orthology, IEA based on Sirt1 (Rno)
- Sirt4: marker via orthology, IEA based on Sirt4 (Rno)
- Snmp1: implicated via orthology, IEA based on Cd36 (Rno)
- Snmp2 (Sensory neuron membrane protein 2): implicated via orthology, IEA based on Cd36 (Rno)
- Spn27A: implicated via orthology, IEA based on AGT (Hsa), Serpinf1 (Rno) | marker via orthology, IEA based on SERPINA1 (Hsa)
- Spn28B: implicated via orthology, IEA based on AGT (Hsa), Serpinf1 (Rno) | marker via orthology, IEA based on SERPINA1 (Hsa)
- Spn28Da: implicated via orthology, IEA based on AGT (Hsa), Serpinf1 (Rno) | marker via orthology, IEA based on SERPINA1 (Hsa)
- Spn28Db: marker via orthology, IEA based on SERPINA1 (Hsa) | implicated via orthology, IEA based on AGT (Hsa)
- Spn28Dc: marker via orthology, IEA based on SERPINA1 (Hsa), Serpine1 (Rno) | implicated via orthology, IEA based on Serpine1 (Rno)
- Spn28F: marker via orthology, IEA based on SERPINA1 (Hsa) | implicated via orthology, IEA based on AGT (Hsa), Serpinf1 (Rno)
- Spn31A: implicated via orthology, IEA based on AGT (Hsa), Serpinf1 (Rno) | marker via orthology, IEA based on SERPINA1 (Hsa)
- Spn38F (Serpin 38F): marker via orthology, IEA based on SERPINA1 (Hsa) | implicated via orthology, IEA based on AGT (Hsa), Serpinf1 (Rno)
- Spn42Dc: implicated via orthology, IEA based on Serpinf1 (Rno)
- Spn42Dd (Serpin 42Dd): marker via orthology, IEA based on SERPINA1 (Hsa) | implicated via orthology, IEA based on AGT (Hsa), Serpinf1 (Rno)
- Spn43Aa: implicated via orthology, IEA based on AGT (Hsa), Serpinf1 (Rno) | marker via orthology, IEA based on SERPINA1 (Hsa)
- Spn47C: implicated via orthology, IEA based on AGT (Hsa), Serpinf1 (Rno) | marker via orthology, IEA based on SERPINA1 (Hsa)
- Spn53F: implicated via orthology, IEA based on AGT (Hsa), Serpinf1 (Rno) | marker via orthology, IEA based on SERPINA1 (Hsa)
- Spn55B: marker via orthology, IEA based on SERPINA1 (Hsa) | implicated via orthology, IEA based on AGT (Hsa), Serpinf1 (Rno)
- Spn85F: marker via orthology, IEA based on SERPINF1 (Hsa)
- Spn88Ea: implicated via orthology, IEA based on AGT (Hsa), Serpinf1 (Rno) | marker via orthology, IEA based on SERPINA1 (Hsa)
- Spn88Eb: marker via orthology, IEA based on SERPINA1 (Hsa) | implicated via orthology, IEA based on AGT (Hsa), Serpinf1 (Rno)
- SREBP: marker via orthology, IEA based on Srebf1 (Rno) | implicated via orthology, IEA based on SREBF1 (Hsa)
- srl: marker via orthology, IEA based on PPARGC1B (Hsa), Ppargc1a (Rno) | implicated via orthology, IEA based on PPARGC1A (Hsa)
- Sur (Sulfonylurea receptor): implicated via orthology, IEA based on ABCC8 (Hsa)
- sut1: marker via orthology, IEA based on SLC2A4 (Hsa)
- sut2: marker via orthology, IEA based on SLC2A4 (Hsa)
- sut3: marker via orthology, IEA based on SLC2A4 (Hsa)
- Syn: marker via orthology, IEA based on Syn1 (Rno)
- tefu: marker via orthology, IEA based on Atm (Rno) | implicated via orthology, IEA based on ATM (Hsa)
- Tehao: marker via orthology, IEA based on TLR4 (Hsa)
- TfAP-2: implicated via orthology, IEA based on TFAP2B (Hsa)
- Tl: marker via orthology, IEA based on TLR4 (Hsa)
- Try29F (Trypsin 29F): implicated via orthology, IEA based on KLK1 (Hsa)
- Tsf2: marker via orthology, IEA based on Tf (Rno)
- Xbp1: marker via orthology, IEA based on Xbp1 (Rno)
- Zw: marker via orthology, IEA based on G6pd (Rno)

Further genes annotated to more specific terms (13):
CG10077, CG10738, CG33958, CG42637, Fadd, Gyc32E, Gyc76C, mahe, mnb, Rm62, SERCA, Tmem18, TP53INP

Identifier: DOID:2018
Synonyms: Compensatory Hyperinsulinemia; Endogenous Hyperinsulinism; Exogenous Hyperinsulinism; Hyperinsulinemia
Parent terms: is a endocrine pancreas disease; is a syndrome; is a glucose metabolism disease
Child terms with annotated genes: Insulin Resistance (26)
